malignant neoplasm of breast staging
Homo sapiens, DisGeNET, all sources

UMLS: C2216702
Class: Neoplastic Process

Score below 0.1, mostly text-mined (49):
- ESR1 (estrogen receptor 1)
- ERBB2 (erb-b2 receptor tyrosine kinase 2)
- SMUG1 (single-strand-selective monofunctional uracil-DNA glycosylase 1)
- ALB (albumin)
- CCND1 (cyclin D1)
- BRCA1 (BRCA1 DNA repair associated)
- BRCA2 (BRCA2 DNA repair associated)
- CDK4 (cyclin dependent kinase 4)
- EEF1A2 (eukaryotic translation elongation factor 1 alpha 2)
- ENPEP (glutamyl aminopeptidase)
- GFRA1 (GDNF family receptor alpha 1)
- GSTP1 (glutathione S-transferase pi 1)
- MMP9 (matrix metallopeptidase 9)
- PECAM1 (platelet and endothelial cell adhesion molecule 1)
- PIP (prolactin induced protein)
- PTH (parathyroid hormone)
- PTGS2 (prostaglandin-endoperoxide synthase 2)
- PTHLH (parathyroid hormone like hormone)
- PTPRC (protein tyrosine phosphatase receptor type C)
- CCL5 (C-C motif chemokine ligand 5)
- CCL18 (C-C motif chemokine ligand 18)
- ST3GAL1 (ST3 beta-galactoside alpha-2,3-sialyltransferase 1)
- SIX1 (SIX homeobox 1)
- STAT3 (signal transducer and activator of transcription 3)
- TARBP2 (TARBP2 subunit of RISC loading complex)
- TIMP1 (TIMP metallopeptidase inhibitor 1)
- TP53 (tumor protein p53)
- TP53BP1 (tumor protein p53 binding protein 1)
- TRPS1 (transcriptional repressor GATA binding 1)
- VCAM1 (vascular cell adhesion molecule 1)
- ZNF217 (zinc finger protein 217)
- BECN1 (beclin 1)
- RIPK2 (receptor interacting serine/threonine kinase 2)
- NMI (N-myc and STAT interactor)
- GSTO1 (glutathione S-transferase omega 1)
- PCYT1B (phosphate cytidylyltransferase 1B, choline)
- PGRMC2 (progesterone receptor membrane component 2)
- CCT2 (chaperonin containing TCP1 subunit 2)
- RASSF1 (Ras association domain family member 1)
- PAXIP1 (PAX interacting protein 1)
- CADM1 (cell adhesion molecule 1)
- BRMS1 (BRMS1 transcriptional repressor and anoikis regulator)
- GALNT14 (polypeptide N-acetylgalactosaminyltransferase 14)
- SHARPIN (SHANK associated RH domain interactor)
- BCL2L12 (BCL2 like 12)
- PTRH1 (peptidyl-tRNA hydrolase 1 homolog)
- CADM4 (cell adhesion molecule 4)
- MIR503 (microRNA 503)
- LINC01672 (long independently transcribed non-coding RNA 1672)
